Mycobacterium D-alanine-D-alanine ligase A (MycB ddl)
Therapeutic Target Database, successful target

Gene: MycB ddl
Synonyms: ddlA; D-alanylalanine synthetase A; D-Ala-D-Ala ligase A
Class: Carbon-nitrogen ligase
EC number: EC 6.3.2.4
Function: Cell wall formation.

Drugs by highest clinical status
Approved: Cycloserine (inhibitor)
